Gene list: nonimmune hydrops fetalis
Species: Homo sapiens
Database: Harmonizome dataset HPO Gene-Disease Associations
Description: A type of hydrops fetalis in which there is no identifiable circulating antibody to red blood cell antigens . (Human Phenotype Ontology, HP_0001790)
Link: http://compbio.charite.de/hpoweb/showterm?id=HP:0001790
Set type: phenotype
Association: gene-phenotype associations by mapping disease genes to disease phenotypes
Measurement: association by data aggregation

Genes (9):
- ALG1 (ALG1 chitobiosyldiphosphodolichol beta-mannosyltransferase)
- COL1A1 (collagen type I alpha 1 chain)
- COL1A2 (collagen type I alpha 2 chain)
- FLT4 (fms related receptor tyrosine kinase 4)
- GBA1 (glucosylceramidase beta 1)
- LBR (lamin B receptor)
- PKLR (pyruvate kinase L/R)
- PMM2 (phosphomannomutase 2)
- SOX18 (SRY-box transcription factor 18)
